Disease: primary ovarian insufficiency 18
Species: Xenopus laevis
Database: Alliance of Genome Resources disease annotations
Description: A primary ovarian insufficiency characterized by irregular menstrual cycles and cessation of menstruation in the third decade of life that has material basis in homozygous or compound heterozygous mutation in C14orf39 on chromosome 14q23.1.
Identifier: DOID:0112269
Synonyms: POF18; premature ovarian failure 18
Parent terms: is a autosomal recessive disease; is a primary ovarian insufficiency
Evidence codes: IEA electronic annotation

Associated genes (2):
- six6os1p.L (six6 opposite strand partial transcript L homeolog): implicated via orthology, IEA based on C14orf39 (Hsa)
- six6os1.S (six6 opposite strand transcript 1 S homeolog): implicated via orthology, IEA based on C14orf39 (Hsa)
